Disease: Microcornea, Myopic Chorioretinal Atrophy, and Telecanthus
Species: Rattus norvegicus
Database: Rat Genome Database disease ontology annotations
Identifier: DOID:9000789
Synonyms: MICROCORNEA-MYOPIC CHORIORETINAL ATROPHY; MMCAT
Parent terms: is a microphthalmia; is a corneal dystrophy; is a Telecanthus; is a Eye Abnormalities
Evidence codes: ISO sequence orthology

Genes annotated directly (1):
- Adamts18 (ADAM metallopeptidase with thrombospondin type 1 motif, 18): ISO from OMIM; ISO from ClinVar PMID:23818446
